(S)-crizotinib
Homo sapiens, Probes & Drugs

Targets (4):
- ALK (ALK receptor tyrosine kinase): biochemical pActivity 6.28
- MAP4K3 (mitogen-activated protein kinase kinase kinase kinase 3): biochemical pActivity 6.17
- MET (MET proto-oncogene, receptor tyrosine kinase): biochemical pActivity 7.11
- NUDT1 (nudix hydrolase 1): biochemical pActivity 6.48; cellular pActivity 5.75
